negative regulation of apoptotic signaling pathway
Macaca mulatta, Gene Ontology annotations

Any process that stops, prevents or reduces the frequency, rate or extent of apoptotic signaling pathway.

Identifier: GO:2001234
Synonyms: negative regulation of apoptotic signalling pathway
Parent terms: is a negative regulation of signal transduction; is a negative regulation of apoptotic process; is a regulation of apoptotic signaling pathway
Regulates: negatively regulates apoptotic signaling pathway
Child terms with annotated genes: negative regulation of release of cytochrome c from mitochondria (15); negative regulation of mitochondrial outer membrane permeabilization involved in apoptotic signaling pathway (6); negative regulation of extrinsic apoptotic signaling pathway (56); negative regulation of intrinsic apoptotic signaling pathway (69)
Aspect: biological process
Evidence codes: IBA biological aspect of ancestor; IEA electronic annotation

Genes annotated directly (2):
- TMBIM6 (transmembrane BAX inhibitor motif containing 6): involved in, IBA; IEA
- TPT1 (tumor protein, translationally-controlled 1): involved in, IBA

Genes annotated directly: involved in, IEA (11):
- BCL2 (BCL2 apoptosis regulator)
- BDNF (brain derived neurotrophic factor)
- CX3CL1 (C-X3-C motif chemokine ligand 1)
- GATA4 (GATA binding protein 4)
- IGF1 (insulin like growth factor 1)
- MAPK8IP2 (mitogen-activated protein kinase 8 interacting protein 2)
- MAZ (MYC associated zinc finger protein)
- NR4A2 (nuclear receptor subfamily 4 group A member 2)
- PPEF2 (protein phosphatase with EF-hand domain 2)
- QARS1 (glutaminyl-tRNA synthetase 1)
- WNT16 (Wnt family member 16)

Further genes annotated to more specific terms (128):
- ACAA2 (acetyl-CoA acyltransferase 2)
- ACKR3 (atypical chemokine receptor 3)
- ACVR1 (activin A receptor type 1)
- AK6 (adenylate kinase 6)
- AKT1 (AKT serine/threonine kinase 1)
- AR (androgen receptor)
- ATAD5 (ATPase family AAA domain containing 5)
- ATF4 (activating transcription factor 4)
- BAG5 (BAG cochaperone 5)
- BCL2L1 (BCL2 like 1)
- BCL2L12 (BCL2 like 12)
- BIRC6 (baculoviral IAP repeat containing 6)
- BMP4 (bone morphogenetic protein 4)
- BOK (BCL2 family apoptosis regulator BOK)
- BRCA1 (BRCA1 DNA repair associated)
- CASP8 (caspase 8)
- CCAR2 (cell cycle and apoptosis regulator 2)
- CD44 (CD44 molecule)
- CD74 (CD74 molecule)
- CDKN2D (cyclin dependent kinase inhibitor 2D)
- CFLAR (CASP8 and FADD like apoptosis regulator)
- CLU (clusterin)
- CREB3 (cAMP responsive element binding protein 3)
- CSF2 (colony stimulating factor 2)
- CTNNB1 (catenin beta 1)
- DDIAS (DNA damage induced apoptosis suppressor)
- DDX3X (DEAD-box helicase 3 X-linked)
- DNAJA1 (DnaJ heat shock protein family (Hsp40) member A1)
- EPO (erythropoietin)
- FAIM (Fas apoptotic inhibitory molecule)
- FAIM2 (Fas apoptotic inhibitory molecule 2)
- FGA (fibrinogen alpha chain)
- FGB (fibrinogen beta chain)
- FGG (fibrinogen gamma chain)
- FXN (frataxin)
- G2E3 (G2/M-phase specific E3 ubiquitin protein ligase)
- GATA1 (GATA binding protein 1)
- GHITM (growth hormone inducible transmembrane protein)
- GPX1 (glutathione peroxidase 1)
- GSK3B (glycogen synthase kinase 3 beta)
- GSTP1 (glutathione S-transferase pi 1)
- HERPUD1 (homocysteine inducible ER protein with ubiquitin like domain 1)
- HGF (hepatocyte growth factor)
- HIF1A (hypoxia inducible factor 1 subunit alpha)
- HMOX1 (heme oxygenase 1)
- HSPB1 (heat shock protein family B (small) member 1)
- HTT (huntingtin)
- HYOU1 (hypoxia up-regulated 1)
- ICAM1 (intercellular adhesion molecule 1)
- IFI6 (interferon alpha inducible protein 6)
- IL10 (interleukin 10)
- IL1B (interleukin 1 beta)
- ITGA6 (integrin subunit alpha 6)
- ITGAV (integrin subunit alpha V)
- KDM1A (lysine demethylase 1A)
- KLF4 (KLF transcription factor 4)
- LGALS3 (galectin 3)
- LOC106994967 (mpv17-like protein)
- LOC114669858 (creatine kinase U-type, mitochondrial)
- LOC114669859
- LOC708234
- LOC713693 (mpv17-like protein)
- LOC720054 (heat shock 70 kDa protein 1A)
- LRRK2 (leucine rich repeat kinase 2)
- MAPK7 (mitogen-activated protein kinase 7)
- MARCHF7 (membrane associated ring-CH-type finger 7)
- MCL1 (MCL1 apoptosis regulator, BCL2 family member)
- MDM2 (MDM2 proto-oncogene)
- MDM4 (MDM4 regulator of p53)
- MMP9 (matrix metallopeptidase 9)
- NFE2L2 (NFE2 like bZIP transcription factor 2)
- NME5 (NME/NM23 family member 5)
- NOC2L (NOC2 like nucleolar associated transcriptional repressor)
- NOL3 (nucleolar protein 3)
- NONO (non-POU domain containing octamer binding)
- OPA1 (OPA1 mitochondrial dynamin like GTPase)
- PARK7 (Parkinsonism associated deglycase)
- PARL (presenilin associated rhomboid like)
- PEA15 (proliferation and apoptosis adaptor protein 15)
- PF4 (platelet factor 4)
- PINK1 (PTEN induced kinase 1)
- PLAUR (plasminogen activator, urokinase receptor)
- PPEF1 (protein phosphatase with EF-hand domain 1)
- PPIA (peptidylprolyl isomerase A)
- PPIF (peptidylprolyl isomerase F)
- PRELID1 (PRELI domain containing 1)
- PRKN (parkin RBR E3 ubiquitin protein ligase)
- PSMD10 (proteasome 26S subunit, non-ATPase 10)
- PSME3 (proteasome activator subunit 3)
- PTGS2 (prostaglandin-endoperoxide synthase 2)
- PTPN1 (protein tyrosine phosphatase non-receptor type 1)
- PYCR1 (pyrroline-5-carboxylate reductase 1)
- RACK1 (receptor for activated C kinase 1)
- RAD51D (RAD51 paralog D)
- RELA (RELA proto-oncogene, NF-kB subunit)
- RFFL (ring finger and FYVE like domain containing E3 ubiquitin protein ligase)
- RIPK1 (receptor interacting serine/threonine kinase 1)
- RNF34 (ring finger protein 34)
- SCG2 (secretogranin II)
- SERPINE1 (serpin family E member 1)
- SFRP2 (secreted frizzled related protein 2)
- SH3RF1 (SH3 domain containing ring finger 1)
- SIAH2 (siah E3 ubiquitin protein ligase 2)
- SIRT1 (sirtuin 1)
- SLC35F6 (solute carrier family 35 member F6)
- SNAI1 (snail family transcriptional repressor 1)
- SNAI2 (snail family transcriptional repressor 2)
- SOD2 (superoxide dismutase 2)
- SRC (SRC proto-oncogene, non-receptor tyrosine kinase)
- SYVN1 (synoviolin 1)
- TAF9 (TATA-box binding protein associated factor 9)
- TAF9B (TATA-box binding protein associated factor 9b)
- TERT (telomerase reverse transcriptase)
- TGFBR1 (transforming growth factor beta receptor 1)
- TMBIM1 (transmembrane BAX inhibitor motif containing 1)
- TMEM161A (transmembrane protein 161A)
- TNF (tumor necrosis factor)
- TNFAIP3 (TNF alpha induced protein 3)
- TRIAP1 (TP53 regulated inhibitor of apoptosis 1)
- TRIM32 (tripartite motif containing 32)
- UNC5B (unc-5 netrin receptor B)
- URI1 (URI1 prefoldin like chaperone)
- WFS1 (wolframin ER transmembrane glycoprotein)
- WNT1 (Wnt family member 1)
- XBP1 (X-box binding protein 1)
- YBX3 (Y-box binding protein 3)
- ZMYND11 (zinc finger MYND-type containing 11)
- ZNF385A (zinc finger protein 385A)
